Organism: Homo sapiens
Source: miEAA, NPInter mature

microRNAs (1):
- hsa-miR-106a-3p

microRNA set: RP11-46H11.10
